Disease: SAMD9L-associated autoinflammatory syndrome
Species: Homo sapiens
Database: Orphanet rare diseases and associated genes
Description: A rare autoinflammatory syndrome characterized by nodular panniculitis, lipoatrophy, severe early-onset interstitial lung disease, and basal ganglia calcifications. Most patients have progressive isolated B-cell and natural killer cell cytopenias. Respiratory failure was also reported.
Identifier: ORPHA:619367
Parent terms: is a Genetic autoinflammatory syndrome with skin involvement; is a Autoinflammatory syndrome with immune deficiency; is a Type 1 interferonopathy; is a Secondary interstitial lung disease specific to childhood associated with a systemic disease; is a Autoinflammatory syndrome with skin involvement; is a Type 1 interferonopathy of childhood

Associated genes (1):
- SAMD9L (sterile alpha motif domain containing 9 like): disease-causing germline mutation(s), PMID:31874111
